Fibrolamellar Hepatocellular Carcinoma
Homo sapiens, DisGeNET, all sources

UMLS: C0334287
Class: Neoplastic Process

Score 0.3 or more (2):
DNAJB1, PRKACA

Score below 0.1, mostly text-mined (44):
- EGFR (epidermal growth factor receptor)
- NTS (neurotensin)
- TP53 (tumor protein p53)
- APC (APC regulator of Wnt signaling pathway)
- APRT (adenine phosphoribosyltransferase)
- ARAF (A-Raf proto-oncogene, serine/threonine kinase)
- CCND1 (cyclin D1)
- CBFA2T3 (CBFA2/RUNX1 partner transcriptional co-repressor 3)
- CD68 (CD68 molecule)
- CDH1 (cadherin 1)
- CTNNB1 (catenin beta 1)
- CYP19A1 (cytochrome P450 family 19 subfamily A member 1)
- ERBB2 (erb-b2 receptor tyrosine kinase 2)
- FGFR1 (fibroblast growth factor receptor 1)
- FGFR2 (fibroblast growth factor receptor 2)
- HSPA4 (heat shock protein family A (Hsp70) member 4)
- KRAS (KRas proto-oncogene, GTPase)
- KRT19 (keratin 19)
- MB (myoglobin)
- MDM4 (MDM4 regulator of p53)
- MFAP1 (microfibril associated protein 1)
- NFYA (nuclear transcription factor Y subunit alpha)
- PDCD1 (programmed cell death 1)
- PRKAR1A (protein kinase cAMP-dependent type I regulatory subunit alpha)
- PRKCA (protein kinase C alpha)
- BRD2 (bromodomain containing 2)
- SDC1 (syndecan 1)
- HNF1A (HNF1 homeobox A)
- TPT1 (tumor protein, translationally-controlled 1)
- PAX8 (paired box 8)
- NR0B2 (nuclear receptor subfamily 0 group B member 2)
- DNAJB6 (DnaJ heat shock protein family (Hsp40) member B6)
- DNAJA2 (DnaJ heat shock protein family (Hsp40) member A2)
- YAP1 (Yes1 associated transcriptional regulator)
- IGF2BP1 (insulin like growth factor 2 mRNA binding protein 1)
- RASSF1 (Ras association domain family member 1)
- CD274 (CD274 molecule)
- CLPTM1L (CLPTM1 like)
- GLIS2 (GLIS family zinc finger 2)
- DNAJC14 (DnaJ heat shock protein family (Hsp40) member C14)
- LINC00473 (long independently transcribed non-coding RNA 473)
- GLIS1 (GLIS family zinc finger 1)
- GLIS3 (GLIS family zinc finger 3)
- DNAJB1P1 (DNAJB1 pseudogene 1)
